Organism: Homo sapiens
Source: Enrichr library DisGeNET
Set type: genes associated with a disease
Resource: https://www.disgenet.org

Genes (17):
B2M, B3GALT6, COL11A1, EXT1, EXT2, FLNA, FLNB, GDF5, GLI3, HOXA11, MMP13, NPR2, P3H1, PCNT, PLOD2, SHOX, WNT7A

Gene set: Radial bowing
